Organism: Homo sapiens
Source: DSigDB
Evidence: PubChem bioassay activity

Targets (5):
- HTR1F (5-hydroxytryptamine receptor 1F)
- HTR1E (5-hydroxytryptamine receptor 1E)
- HTR1A (5-hydroxytryptamine receptor 1A)
- HTR1B (5-hydroxytryptamine receptor 1B)
- HTR1D (5-hydroxytryptamine receptor 1D)

Compound: naratriptan
